plasma membrane organization (GO:0007009)
Caenorhabditis elegans, WormEnrichr library GO Biological Process GeneRIF Predicted zscore

Set type: genes predicted for the term from their co-expression with genes already linked to it

Genes (200):
dmsr-8, C35E7.4, unc-73, unc-43, acy-1, unc-86, shn-1, arcp-1, lgc-39, B0198.3, syg-2, jph-1, glc-3, bam-2, tax-6, unc-115, dgk-3, lin-17, unc-18, sup-37, unc-7, spv-1, unc-44, F25F8.1, stn-1,
tmc-1, zoo-1, egl-2, Y73F8A.5, lin-59, tpa-1, F10E7.9, plc-1, sem-4, unc-16, egl-10, toe-4, Y64G10A.7, tag-278, F47G4.4, lad-2, unc-103, che-2, clip-1, lrch-1, cdh-9, madd-2, C11E4.6, lge-1, ptp-3,
ida-1, daf-3, magi-1, rig-3, unc-10, zfp-1, abts-3, ckr-2, unc-1, rimb-1, atgp-1, C03H5.6, trk-1, ttx-1, sad-1, sipa-1, cgef-1, gogo-1, max-1, bug-1, mfsd-6, F10G8.8, cdh-1, egl-8, fmil-1,
Y54G2A.26, camt-1, seb-3, dyn-1, unc-13, toca-1, soc-2, rpm-1, gpa-7, Y97E10AR.1, ldb-1, twk-2, syd-1, rig-1, cest-19, unc-80, hif-1, lin-14, syg-1, fln-2, sol-1, klc-2, gbb-1, jmjd-3.1, daf-19,
ncam-1, W03G11.4, che-3, jnk-1, F54E4.3, inx-1, jac-1, nlr-1, nrx-1, H10E21.5, frm-8, nep-21, vab-3, syd-9, ptp-1, ptl-1, qui-1, unc-104, unc-53, ZK287.1, spc-1, gpb-1, che-12, lev-10, rgs-6,
lin-2, egl-19, DH11.5, pitp-1, cdk-14, cutl-26, mpz-1, unc-51, plx-2, egl-30, kin-2, exc-5, rbf-1, unc-70, dgk-1, frm-3, T13H5.1, unc-41, miz-1, dip-2, ccb-1, hda-4, ddr-2, pde-4, C29H12.6,
hlb-1, unc-14, apa-2, sma-9, Y9C2UA.1, olrn-1, cfi-1, zfh-2, attf-4, unc-9, aex-3, rrc-1, nhr-1, K09F5.6, rpy-1, fmi-1, H11E01.3, F33G12.6, K05F1.6, unc-36, cdka-1, marc-5, jip-1, mapk-15, slo-1,
zag-1, dep-1, hlh-30, mig-39, ZK265.7, T28D6.4, gfrl-1, gar-2, dyc-1, unc-79, T14B1.1, dop-5, kin-29, rhgf-1, cmk-1, F28E10.1, Y43F8C.3, exc-7, lntl-1, unc-2, daf-5, cpna-5, nep-11, ctbp-1, F32B5.7
